Organism: Homo sapiens
Source: Harmonizome dataset BioGPS Cell Line Gene Expression Profiles
Set type: cell line
Association: gene-cell line associations by differential expression of gene across cell lines
Measurement: gene expression by microarray

High expression (2001):
GCNT3, WNT3, ANKS1B, PYY, ACTR3B, SLC25A30, LYZ, TPPP3, NRDE2, KLK6, SNCG, IRGC, CCAR2, NOX1, CLXN, POF1B, RAB40C, CABP2, SPATA31F2P, CALML4, GALNT12, CCDC198, IFT54, NUP62CL, OR7E14P,
PITX3, EEF1AKMT2, GPT, S100A7, MNS1, REN, BICDL1, CELA3A, EPS8L1, IL22RA1, RFXAP, ATP6V1B1, IL12RB1, SLC16A5, WNT11, FRY, CDKL5, F5, KDM4C, TRIM31, GIPC2, KLHL4, KRT8P12, PTGDR2, PACRG,
BCAS1, LOC220077, SEC14L3, NME8, OTUD7B, SAG, H4C2, LY6G6E, VSX1, MMP20, CEP131, NAA50, PRDM8, MRPL13, CAPN11, NOVA2, OR12D2, PARPBP, SLITRK2, CEACAM7, NUDT4, GZMM, UPF2, HRH3, CD163,
FOXE3, FCN1, F2RL3, LBX1, EPPIN, CA6, LOC100130741, UTF1, RXFP3, WRNIP1, MPIG6B, SCT, NAT8B, EIF4E, SLTM, RNF128, PRO2012, TECTA, CDK8, SNCB, FBXO22, MLLT1, QTRT2, ODAD2, RNF6,
PDZD8, TRPC2, LIPF, RAD21, SLC35A1, MTAP, ENOPH1, LORICRIN, TAAR2, DHRS11, GYS2, DSCC1, SCGB1D1, CFHR5, PKDREJ, AKR7A3, NANOG, MRPL41, ULK4, FGF20, TAF2, ACTN3, NHLH2, VWA7, GPR88,
GUCY2F, RBM12, UPB1, NDUFAF7, OR7A17, GALNT3, CSH1, POLR1G, PSPC1, GSC2, CYP2R1, ALX4, ZBTB7C, NSUN7, OR11A1, LHX5, ZNF41, SNAPC5, LILRA6, ST3GAL1, NCBP1, NUDT15, GSTT4, BRCC3, TRPC5,
IAPP, CRYBA1, RAB11A, EIF3H, POMP, TCF21, FFAR2, ATP11B, OR10H2, TTF2, AIMP1, PPY2P, GRK1, CDX4, HTR3B, OMP, P2RY13, FXYD1, GALR2, USP12, MUSK, FSCN2, RANBP1, LGR4, HOOK1,
LMX1B, OR3A2, DENND4C, PTMA, SEH1L, SP2, GGCT, RARS2, TANK, LIME1, PIK3C2A, METTL2B, DGCR6L, GSPT1, NRAP, TGM1, LGI1, PSMA7, PDC, RPL21, EIF3J, ZNF468, KLF5, CASP6, SEMG1,
DKKL1, SLC17A6, FGL2, P2RY14, ANP32CP, PSMD11, TAS2R8, ESRRB, CSH2, AGO2, ZBTB7A, ATP2B3, FOXD2, TBL1Y, ZBTB33, CDHR2, CRTAM, SBSPON, AGXT, WNT4, TMC5, FAM149A, SOSTDC1, CYP3A5, APOBEC2,
CDKN2A-AS1, KLK11, LCN1, VNN1, GRB14, GRTP1, PSD, ALPK3, CARD9, JPH3, FGF9, BMP4, SLC44A4, HBZ, GNRH2, ARHGAP32, KRT20, TM4SF4, SNORA21, PCDHA5, CFTR, PROM1, GPX2, RCAN3, PCDHA2,
LILRB2, KERA, ZNF493, APCS, TTC22, IFNW1, JRKL, CD160, NAALADL1, POU3F4, POLR1HASP, IGSF6, TEKT2, ACSL5, TBC1D22B, LRP8, ANXA11, GSN-AS1, FAM204A, LPAL2, HMGB1, ENDOU, TTTY14, RPL24, TXK,
NPFF, PDHA2, GHRH, KIAA1661, IL3, FLJ13224, TPH1, BCO1, SLC12A2, HNRNPD, KRT84, SCGB1A1, PDPK1, IFNA7, PARP11, FXYD7, CD2AP, OR7E24, PRELID3B, CFAP44, C8G, OLAH, LINC00588, GTF3A, ESF1,
NMBR, CBX3, H4C13, AANAT, MLEC, MS4A4A, PLA2G1B, KIAA0408, C9, MACF1, EI24, LOC440792, EDDM3B, EGFL6, DNAI7, BMP8A, NPBWR2, CCL1, NMRK2, FUT4, DNMT3L, POU2F3, USP3, IL4, CPA1,
F11R, H4C6, MAPK13, OR7E19P, CEACAM4, PATJ, HSPE1, BBOX1, MED4, FANCL, ETS2, TMOD2, RAB9BP1, KIAA0087, ID2B, DRD3, ANP32A, PCDHGA11, AIRIM, CD82, NR2E3, CDH5, CATR1, SCN7A, DOC2B,
RBM47, HOXB8, STK39, COLQ, CSHL1, SMAD6, ATXN7L1, MRPS15, PEX5L, LILRA3, E2F8, TNFSF15, ACTL6A, CA10, LRRC31, SLC6A5, POU6F2, LECT2, GPR171, CCK, KCNH1, AVPR1A, GABRR1, USH2A, APOBEC3A,
EPCIP, IL2, NPY5R, SLC4A10, LTF, CTAGE1, ASMT, EXOSC8, IFT74, PLXDC1, ZC2HC1C, RHCG, PRMT8, APOBEC1, SHANK1, SOX1, S100G, CRACDL, DDX4, PPA2, ZNF280D, AGL, ZFR2, ZNF695, TOP1,
ZNF225, C3orf52, CEP83, MICU2, ATP12A, PCDHB1, HSDL2, DHX34, CHRNA10, IL17B, SEMA7A, MRPS12, ADGRE3, AGO4, PRB4, ZNF814, BPNT1, FOXL1, ZNF587, MPHOSPH9, LFNG, HOXA10, RNF17, H3-4, TSPAN1,
PLCB3, RIC3, OR7E87P, DCAF13, ROCK2, SORCS3, AFM, GPR37L1, NEURL1, EFNB1, ANXA10, CLUL1, PENK, SMIM14, KLK10, NRIP2, KANSL1L, FBP2, HMGCS2, FBP1, TMEM62, PRM1, CASS4, FOXO1, IL10RA,
DBH, CORO2A, LGALS4, GRIN2C, PARD6A, WNT8B, FER1L4, PCDHA6, ANXA13, VASH1, PGLYRP1, TSPAN8, SLC1A1, TBC1D30, FAM30A, MIP, DOK3, CRHBP, SKI, TNFRSF4, IGKV1-5, CYP4F8, BCKDHB, ADRB3, ANKRD36BP2,
FERMT1, H3C2, SCGB2A1, ATP8B3, BTC, RNASE6, RASL12, LILRB5, SCRIB, SLC27A2, NSUN6, TNFSF14, FCAR, IGLV6-57, MIR622, CELA2B, VWA8, EDDM3A, S100A5, ATG3, CYP7A1, CASQ1, ZNF549, DUX1, GPR6,
PTGES3, ZBTB11, MYH13, AKAP6, HAND2-AS1, HAAO, PLSCR2, NPPC, LCOR, HCG9, CHRNA4, EED, TYROBP, CCL8, LILRA1, NOS2, ASCL2, TRDN, DENR, PSMB3, UGT8, DCP2, LIN7C, DPY19L1P1, SELENOF,
TCP10L, PLEKHA1, GSG1, DPYS, TP53AIP1, SIM1, CYP4A22, NEU2, ZNF682, TNNI3K, IREB2, CCN6, PPIAL4A, MAGEB4, FMO3, HLA-DRB4, TASP1, NAA15, ST18, GABRA6, TRPM1, AVP, ASTN1, TTTY2, SI,
IFNA5, TSSK1B, MTMR2, MAG, HLA-DQB2, TMEM80, GCC2, MYBPC1, EIF1AX, CSN1S1, HTR7P1, VENTX, DYM, PPBPP2, AVPR2, IMPG2, TRPC6, RERGL, ZBTB14, FAM215A, LMNB1, TESC, SERP1, HSPH1, HGC6.3,
KRT1, CFAP45, ACVRL1, FAM224A, ZNF710, SLC18A3, KRTAP5-9, DDI2, SKIL, PHLDA2, FOLH1B, EPCAM, CCDC40, TAF4, ZNF157, ZBTB35, MAST1, REV1, HYDIN, PCDH8, KLRB1, MUC7, RFX3, LMO4, PPEF2,
MTUS2, PPIB, DOCK5, KRT16, TMEM223, TOX3, KLHL41, PMS2P4, JPH2, IPCEF1, CCL13, PARP4, ITIH3, CMA1, LRRC19, FBXO4, BRCA2, ST8SIA2, AACS, CPNE6, ADRA2A, INPP5J, SDHAF1, GRP, ATAD2,
RPS25, TUBGCP3, HESX1, ABCA6, AQP5, PLA2R1, MCF2L2, ADGRV1, CCDC70, EXOC3, MYO6, DSG1, RPN1, CRYAA, HTN1, NGB, FCGR1A, TBC1D31, NR1I3, FLCN, BCL2L10, COQ7, AQP4, RBL1, PGM5,
DFFB, TIE1, FAM124B, CDADC1, MYH7B, POPDC2, DGCR11, NOL11, ARHGAP26, GPR68, PSPN, GABRG2, CCDC144A, LCAT, GABRP, ATP1B4, AQP7, MAFK, ACSM3, IL2RA, SMPD3, CTSE, APOH, NTSR1, MMP7,
ZPR1P1, PMCH, ASGR1, TNS4, FBXW4P1, SPINK1, PPARG, FPR3, PGCKA1, CLDN6, NR0B2, CELA2A, SNHG20, ANO1, IGFLR1, FAABTP, ADAMTS13, CPEB3, GBX1, RNF2, FLJ22184, CACNG3, H1-1, UTP14A, HIRA,
TMEM126B, THAP3, SYCP1, MICOS10P1, TP73, CDR1, ALDH8A1, DDX52, HTR5A, CYB5A, SCGN, MED18, KRT9, KRTAP2-4, THAP9, ORM1, RBM12B-AS1, MUC5AC, SLC5A1, GRIA3, IMPG1, LRIT1, TRMT9B, PRM2, LATS1,
MARCO, SRPK3, CSN3, CYP46A1, MKRN3, GPC5, LOC441204, UCHL3, CYP2W1, TEC, SLC16A8, PTH, HAUS6, ACKR5, AHCTF1, ZNF674, ECT2, HPSE2, CORIN, PHF7, SLC25A42, SS18L1, ELOA2, ZNF780B, IL18R1,
CEACAM21, NOP14-AS1, SOWAHC, DKFZP586I1420, DGKQ, CCL19, CLEC5A, PRMT3, NSDHL, LINC02249, ZNF135, PDS5B, LRRC8B, KRTAP1-3, USP14, SPICE1, EIF5B, SCN8A, HAT1, TAS2R14, TSFM, ASIC3, SNTG2, PHKG1, TTI1,
REG1A, MANSC1, PGR, ADRB1, BCAP31, B3GALT5, MAGEB3, WFDC8, TMEM33, ANKRD7, SOX30, KLRC4, GPALPP1, THNSL1, CSRP3, NAIP, KLHL23, GCM2, KCNA5, ANKRD40CL, TRPC7, DLX6, CDH9, COL4A4, USP49,
ARL5A, SCNN1G, BHLHE41, H3C7, PGC, PRKCG, ABCC4, CEACAM6, ONECUT1, NUDT7, HCK, YES1, RYR3, MS4A6A, ZNF214, MAGOHB, CKAP2, VEGFD, TMEM168, CDH7, ATF1, KRT19P2, SLC15A2, NIPA2, SSX5,
RFC3, MMP26, USP53, NPY2R, RETN, ZNF639, OLFM4, PAX4, MGAT4C, NKRF, SPATA6, ADH1B, WNT2B, CLDN8, EPHX3, CPLANE2, LRRC1, ZNF235, SEMG2, VCPIP1, ANKRD34C, URB2, DDX46, ALPI, GNRH1,
TRIM44, LRTM1, ADIPOQ, ADGB, NTAQ1, DCHS2, PCDHGA10, ATRNL1, SLC5A4, FGF17, NMB, UTP6, TBCCD1, GH1, BRINP3, DKK4, KLRA1P, SLC17A2, ASMTL-AS1, ACTL6B, NEUROG2, PLVAP, ULBP1, PELI1, CNGA3,
CHEK1, LLGL2, IQCH, FRK, OR2B6, DLGAP2, FCRL2, SLC6A3, TEX12, CNKSR2, DDX21, FLJ11292, SLC17A4, KCNV1, MYRF, CEP192, CSE1L, SLC10A2, PTH2R, TCHH, TAS2R3, RPL23AP7, AGBL2, ACACA, DPEP2,
DLGAP1, ICE2, CUL4A, REM1, CYP3A7, CDC40, STK38L, GPATCH1, DNAJC17, CRABP2, TRIM29, ADAP1, DENND2D, FUT2, RNASEH2B, DIS3, MUC13, HSD17B2, KLHL3, HS3ST1, KRT13, TIMM50, TBXAS1, CHIA, ADAM29,
RARRES1, ZNF552, ZNF239, FABP4, RNF43, CAMP, CLDN3, NYNRIN, ACE2, SERPINA1, KCNQ1, VGLL1, ALX3, SCEL, SEZ6L, HNF4A, SPATA31C2, P2RY1, TRPV4, GAREM1, CXCR1, NOX4, PDE6B, FBXO40, PKD1L1-AS1,
CERS4, GZMA, IKZF4, PURG, RASSF9, MMRN2, KIF25, KCNA10, QPCTL, SOX14, LACTB2, MYO7B, RHBDF1, FETUB, LLPH, PSMD12, HCN4, TSSK2, SPAM1, VEZT, CTAGE11P, GRAMD1C, PDE1A, NUP58, MAP3K8,
MPO, LYPLA1, LILRA5, VENTXP1, MMP10, RALYL, NECTIN1, CNTN5, H2BC3, TNMD, TSPAN15, SCN11A, KLK15, F13B, AZGP1, MRPL19, HNRNPH2, FUBP1, CAAP1, SLC6A1, TAS2R9, GATA2, MYO19, CLDN18, SLC13A1,
SLCO1C1, RPL37, PPP1R2C, ADAM7, RBM26, MYH6, CDS1, GDF9, GRM5, HOXB5, DCX, MBL2, ERCC6L, PNLIPRP2, CCR9, PACC1, PSMA4, UGT2B4, ACADL, MS4A3, OR1E1, DDX6, CFAP68, UBE2V2, CEACAM8,
IL20RA, ST8SIA4, OR1F2P, CACNA1D, DPM1, HOXD12, HSD17B1, STMN4, APOA2, HOXD3, ACOXL, SIGLEC9, TEX14, SLC35F5, LCE2B, EMCN, YWHAB, ATXN3L, GP5, PAK5, TRMU, AKAP11, HDAC1, HOXA11, PKN2,
PTCH2, NAG18, EBF2, AAGAB, MSR1, SP3P, KCNJ14, BFSP2, SLC22A6, LRRFIP1, CAPZA2, TRIM10, TLL2, HES2, PYGO1, SLC26A3, SV2C, MYOD1, ALOXE3, H2AC16, OPRM1, MRPS11, XRCC2, ACTL7B, FAM66D,
LAMB4, ANGPT2, ADAM18, MRPL16, H2AJ, SMC1A, H2AC18, GAGE1, PPY, PARD6B, SNX29P2, GCM1, MBD4, CXCL11, FIP1L1, RNASET2, LOC646934, UGT2B17, MYH2, HIGD1B, SYNCRIP, MRPS18C, IFNA1, ATF7, PRKAA1,
PGAP2, N4BP2L2, STT3A, DHX15, MGAM, TKTL1, TCP11, PRKG1, GCHFR, GALR1, TIMCC, ALOX15, HAUS7, CFP, RASSF7, TCP10L3, SGK2, FMO1, GADD45G, SULT2A1, EPYC, GFI1B, MIPEP, ANKH, BMP10,
KRT5, OR7C2, KCNV2, SYNGR4, NTN3, SSTR5, AP3B2, CCL23, TGM4, DPEP3, ZFP2, ANKRD55, LEP, PHF10, NTSR2, IL9, MPZL2, E2F2, TMPRSS4, PCSK5, PDCD1LG2, FLVCR2, SULT2B1, AGR2, AP4E1,
ADAM22, NXF3, LOC157562, PTK6, MYBPC2, NCF4, TINAGL1, GRHL2, CCR5, CBLC, ZPBP, ELF5, TAT, CYP2A7P1, NDUFAF5, S100A8, ITIH1, TBC1D29P, PLCH1, MPHOSPH8, KHDRBS2, ANGPTL3, CNTN6, ATP9A, SLC44A1,
CYRIB, FAM13C, SLC2A2, DCPS, IL12RB2, SLC28A3, SELE, C1orf105, LMO7, RPGRIP1, SETD6, MYT1, PAEP, FGF8, NOL10, EPS8, CDKL2, CABP5, BIN2, ITGAM, USPL1, IL5RA, SCNN1A, LYZL6, OIP5,
FGFR2, MAGIX, LHCGR, GUCY2D, SPINK2, TLR7, EP300, CRCP, HTR2C, HIBCH, KLHL28, LDHAL6B, DPT, SERPINB1, TMEM123, ANO3, ZBED5, RLIG1, CYP2C18, SPAG11B, ABCG2, MYO16, SLC25A24, SLC13A2, MECOM,
NOD2, CXXC4, LRRC37BP1, DPP6, OBI1, C11ORF48, FUT9, NOX3, PPFIA2, BTF3P11, DKK2, RHOT1, NSG2, ARL15, H3C1, HNRNPA2B1, RBMY2FP, INPP1, PITPNM3, NPHS1, PTPN4, BPESC1, FAT2, FLJ21369, FGL1,
IL26, CAMKMT, MXD1, MAD2L1, PCDHGA8, RALGPS2, HEXA-AS1, TNIP3, IL33, KSR1, TSHR, LRP1B, CRP, LUZP2, WDR55, THUMPD1, NR5A2, CKM, SLC49A3, RAB40A, ICAM4, SLC5A12, ETFA, GATA1, PADI2,
LY75, ZNF614, CROCCP3, NGFR, HTR1E, HMHB1, CEACAM1, DBT, TDRD12, MAGEB1, IVD, PKD2L2, FSCN3, DYRK2, GTPBP10, CYP39A1, TSPAN9, PDX1, SUZ12, FCER1A, RPL35A, CWH43, MYOT, GRM1, RTN3,
PRG2, SLC35A3, GNG13, TAF13, ELF3, LCMT2, FCER2, ALMS1, PPBP, VHL, OR1A2, GPR85, TPO, ZNF280B, IQSEC3, H2AC8, KANK3, HBD, TREM2, PLAAT3, SMC5, KLRC3, STAMBPL1, PLS1, YEATS4,
NADSYN1, SIGIRR, CLCA3P, FEZF2, SLC18A2, APIP, MAP3K13, MNDA, SPACA1, GALNT8, UGT2A3, ZNF221, EIF4E2, TALDO1, PPIP5K1, PWAR5, TLL1, RFPL1, CYP4B1, SDHAF3, SERPINC1, RAB4A, LGALS2, EREG, OXT,
GABRD, ADGRB3, INTS13, CEBPZ, GRIP1, FRS2, ABCD2, COX7A1, CDK3, PUS7L, CLPX, MARCHF1, CLEC1B, CCL11, PCNX2, OPRPN, FMO2, CHRNE, GRIK4, CPS1-IT1, SNRPA1, PF4V1, CHRNG, KIF25-AS1, BTN2A3P,
LSM14A, ABCC3, SLC9A2, MSH4, RNF32, MORN1, IGKV1D-8, MIA2, H3C3, NRF1, CT55, FBXO41, GAN, TPSAB1, LOC100506571, SLC6A14, CALB2, ZNF442, PI3, ISL1, EHF, GAL3ST1, HEPH, TCL1A, MYBPC3,
FOXA1, KITLG, PTTG2, S100P, TFF2, BCL11B, SNX29, GPR27, CRYBB3, TLX2, ACOT11, RFX1, NLGN4Y, AKAP5, ZNF215, GNRHR, ERG, SCARF1, POU5F1P3, TDRD3, OAZ3, MT3, ZNF750, SIGLEC8, BICRA,
MRPL20, PRG4, PEX11A, AQR, L2HGDH, UBA2, KRT8, RYR2, XRCC4, ARL14, CD1C, SHCBP1L, AMD1, DBF4B, MSTN, CALCR, MYH1, MYH8, CCDC88C, FAAP24, SDHD, NR5A1, LAG3, SCN3B, HIC1,
GNGT1, EXOSC1, TNFRSF10C, KRT36, LHX1, IL36R, PDIA3, MRPL57, PILRA, OR2F1, CCL24, STEAP4, BTN1A1, NTRK1, SERPINA7, CADPS, NCF1C, MINAR1, KCNE5, TRIB1, ODAM, GBA3, CYP11A1, RPS27A, CYP2B7P,
HPCA, PDSS1, IRAK3, KIF20B, TNNC2, GIP, KNL1, FOXH1, IGLV2-23, MTMR7, MTERF1, KLRF1, EMSY, SLCO5A1, PLAAT2, MRTO4, RPL23, H4C7, ZNF155, SLC1A2, SERPINB4, LPAR4, ZNF407, TFDP1, LOC57399,
P2RY10, DOK4, MRPS35, CYP3A43, LCN2, RPL23AP53, SH3YL1, DCLRE1C, PAICS, KCNK12, TNXB, TFDP3, WDR11, TEF, PROX1, SLC25A31, PFDN4, RAB20, USP29, CR1, TNFRSF21, HELLS, RFPL3S, CTRC, SRSF10,
RAMP2, KNOP1, SIK2, KRT75, TRAPPC9, SLC52A1, SLC25A32, DNAI2, MAP3K5, NKX3-2, NAA16, SPINK5, THOC2, MYL12B, REPS2, UBE3A, COL4A3, LOC100127886, CRYBA2, RHBDL1, ATR, PHB1, SETD1B, GTF2A2, SPG21,
SLC30A4, DIDO1, SSH3, HBBP1, NUP54, LOC100129648, SLC38A4, CACNA1B, ELANE, SCAND2P, ABCA12, FRMD4B, SERPINA10, ZNF80, TFAM, CALCA, PLAA, MMP28, LUC7L2, KIAA0509, GABRB2, RPE65, CDC14A, ABCE1, KCNK13,
STK26, RSPH14, RAP1GAP, IL12A, HHLA2, PROCR, MGC12488, ENTPD3, SOX21, PRR14L, KCNK15, GRK4, IL36G, RGS13, UPK3B, PLEKHS1, SLC67A1-AS, SENP6, PDE6C, SLC30A10, AURKA, OR2B2, KDM4D, PRSS1, API5,
ITGB5, MYO5C, OTC, LIMS2, U2SURP, TDRKH, TUBB1, CFHR4, KCNH6, ZBBX, CHRNB3, TTBK2, ARFIP1, RPS19, HPR, FAM135A, LAP3, GAST, PAK1IP1, MICALL2, EPB41, GYPA, ASIC2, ATP1A2, OPRL1,
KRT32, LINS1, DBF4, MUC3B, SEMA3D, PHC3, MOG, AADAC, LILRA2, GLB1L2, SLC37A1, PRSS2, ETNPPL, ZNF8, VIL1, AKR1B10, DPEP1, IL1RN, IQGAP2, DDC, MALL, DERL1, SLC2A11, HPGD, SOAT2,
CBARP, SYNDIG1, HGD, KRTAP4-7, ADCYAP1R1, N4BP2L2-IT2, SLCO1B1, LILRP2, GP6, MYT1L, CHRNA2, ITGA1, TCL6, PP14571, KCND3, ALDOAP2, RPA4, GNAT3, NPY1R, SVEP1, CCR8, PLXNB1, CCNK, AKR1D1, SREK1IP1,
KCNJ3, CTNNA3, KCNJ12, MORC1, OMG, MSANTD2, ICOS, RNF125, SPAG8, SORD, FOXP3, UMPS, C1QA, NME5, CETP, PLK4, MIS18BP1, DCAF4, SUV39H2, TRIM48, HTR2B, GPR20, MEP1B, TOB1, MUC3A,
KIAA1654, IFNA21, IL17A, SPINT2, HS2ST1, ORC6, IGLL1, ADGRD2, ST14, MSH3, SPINT1, CD8B, ZNHIT3, PPEF1, BRDT, F2R, TRPC4, RB1, DVL1, ZDHHC3, ZNF492, PPA1, MAK, GFAP, TUBGCP5,
MBNL3, B3GALT2, KLHL2, AHSG, BTBD7, ANP32A-IT1, PLA2G7, LGALS9, MC5R, TRAT1, CCR6, NDUFS6, TJP2, APBA1, KRT33A, TRPA1, CD28, CFAP74, AKR1C4, PNMT, RAD51B, RAPSN, EIF3A, USH1C, NTRK2,
IBTK, FUBP3, GC, LOC79999, HNRNPM, HTATIP2, TRMT44, CFAP70, ZNF146, ATP6V0A4, LYVE1, MBTD1, AMELX, SLC27A6, DNAJB12, SLCO4C1, BRINP2, SLC3A1, GINS1, CLDN4, VTCN1, ZNF749, CRYZ, GPATCH8, LY9,
ERC2, CPLX2, TAS2R7, LOC100130331, AFF2, STMN2, LGALS13, SFTPA2, PTPN2, GMDS, CYFIP1, CPB2, PKD2L1, NRXN1, CDKN2B, ADAMTS20, CFAP43, DLG3, ETFB, MUC4, MAGI1, MROH9, TMPO, UGT2B15, SLC35F2,
LAMTOR3, PLN, LRRTM4, PPARA, PURA, H2BC11, ERICH1, CDKL1, CACNA1G, PIWIL1, DKC1, IGKV4-1, ZNF701, H1-5, NUS1P3, MTRF1L, GCA, ACTL7A, CYLC2, NBEAL2, ALB, HTR4, ROBO4, LSR, SCRT1,
MYCT1, ZNF75D, TCF7, PPAT, S100A9, PCDHGA1, HOXB7, TMEM176B, ODR4, TNP2, PNMA3, AREG, DMP1, SMPD2, CCNC, XCL1, CD14, DNAAF8, DDX27, TNFRSF11A, SNUPN, ECHDC1, CBFA2T3, PTH1R, ZMYM5,
GTF2F2, MTM1, LOC100127972, TFF3, SH2D1A, PTPRCAP, EPS8L3, FA2H, TMEM40, NFKBIB, RASGRF1, CERNA1, NR1H3, ERO1B, GDNF, FAM120A, RGS2, TMEM151B, KPLCE, ZNF143, EGR2, KIR3DS1, CLEC2D, EMP2, NKX2-8,
DSN1, BCLAF1, KLK2, PRRG2, UNC5C, SCG3, SORL1, NCAPG, BTAF1, CD72, PTPN6, RPS2P45, CCDC68, GRIA1, CDC50B, ZMYM2, LYRM2, NAALAD2, TRPM6, KLHL29, REPS1, SLC13A4, TENM1, GON4L, MMP13,
GRIA4, IL21, CCDC134, UBQLN4, ISOC1, CX3CR1, TMPRSS11E, FCGR2C, CEP152, MYRIP, PPIG, TMEM204, ADAMTSL3, DPPA4, STYK1, DNTT, MRPS31, LRBA, CHAT, ELAPOR1, GIMAP6, MYH15, LOC100287590, BANK1, MYF5,
CYSLTR1, SUB1, ARHGAP12, MUC5B, MAOA, SCYL3, ZNF551, PIK3R1, CLCA2, GPN3, DGCR8, CUL2, RRN3, RRS1, UMOD, JMJD7, CATSPERZ, ZNF10, TBX5, SYT5, CDHR1, DNAH9, PRMT1, CYP2C19, THAP10,
CDK5R2, RPL23AP32, HNRNPA3P1, NACA2, GDF10, PCLAF, CLCN2, SUN1, BRAP, LGSN, ITGB1BP2, CDHR5, FPR2, POM121L9P, GAPDHS, SLC12A1, ZNF137P, ZBTB3, YTHDC1, NKG7, LINC00115, HSPA8, PLA2G4A, BAAT, MEX3C,
OR2J3, GUCA1B, ZSCAN2, TBXT, PCF11, CCNT2, ZIC3, TEX13A, MYL1, COMT, C7, RRM2, TSPAN13, SERPINB3, PON1, RGS9, TACR3, TASL, OTUD4, PNISR, CERS6, CST1, RALBP1, COL2A1, LILRB4,
CXCL13

Low expression (731):
RNF187, PRAF2, PLPPR2, PIK3IP1, KLF7, DDIT3, FMOD, KIR2DL5A, CBR3, EPOR, PRKCQ, XPC, DVL3, LEPROTL1, MUL1, NDST1, ZKSCAN3, CALCOCO2, DSTYK, KLHL12, KLC1, BLMH, ABHD5, OXCT1, TMEM131L,
LSM1, CDK19, CTNS, RAF1, GOLGA1, EEF1AKMT3, ECI2, LY86, PKN1, PINK1, MAP7D1, BNIP3L, PLEKHM2, WDR83OS, PCBP4, CALD1, ATG7, ANXA6, LST1, TNFRSF13B, ACTC1, PCYT1A, GABARAP, SCPEP1, RIMS3,
GBE1, SIN3B, PTCD2, MSC, POFUT2, CAV3, ATG10, QKI, SNW1, TUBB6, CIDEC, H3C12, CRTC3, MAP4K4, S100PBP, IL27RA, CD99, LPIN1, WBP2, WDR26, RHOQ, MAN2B1, PHC1, CDH4, CDC27,
CNR2, RNF216, MKLN1, RTL8C, ELOVL5, POLR3D, ZBTB43, STRADA, FUT8, DCTN2, TG, FRMD8, NES, SUPT6H, NRBP1, FBXO7, VDAC3, EMC3, SELPLG, ITFG1, CYP17A1, PTP4A3, TBC1D5, ZNF304, SPAG7,
HLTF, HGSNAT, VIM, NME4, ARL2BP, YPEL5, NKX3-1, GJB4, FADS1, MXRA7, MID2, UBA52, ASCL3, TLR8, KCNB1, DIPK1A, JAK1, VKORC1, CCDC177, PI4K2A, ANKFY1, PLOD1, HCRTR2, MAGEA10, SYT2,
SPON2, BLVRA, SCAMP4, CHODL, SRR, CTDSP2, SOS2, ZNF85, SPATA20, HADHB, GPR162, TERF2IP, ADAM11, PPP1R15A, BORCS6, MAP2K2, ZNF747, PRL, CTSO, RUNX2, EIF4EBP1, GOLGA7, RPH3A, ZNF646, CLEC4M,
PRDM14, AMZ2, PLD3, CDH15, FBXL2, DNAJA4, P3H1, MTMR12, DBN1, TULP3, CGGBP1, SNX6, TMPRSS6, AGPAT1, EMP3, HDGFL3, TAOK3, SELP, ARSA, TCF7L1, CHFR, THTPA, BHLHE40, SCRG1, WNT10B,
GFOD2, H2BC5, IL1RAPL2, TYK2, ATP2B4, DDIT4, CHST3, PIP5K1C, TMEM242, CRK, CHMP7, KIFC3, GSTM2, CYP2A6, MT1X, CIRBP, R3HCC1, ARL8B, UNC119, NTN1, REG3A, ELP3, MAML3, IL2RG, VPS35L,
ACAP1, ATP6V1B2, MAPRE2, DYNC1H1, SH3BP5, PRPF8, NCF2, MAP1LC3B, MYL6B, JAM3, GTF3C1, NDRG1, HS3ST2, RAB5A, LAPTM5, TNFSF9, BMP15, MPP1, YIF1B, BAP1, ZSCAN26, EXTL3, C3orf18, IL10RB, DHRS7,
CBX2, FFAR3, CLCA1, SPECC1L, FGD1, MYOG, CYP19A1, PFKFB1, NDUFA13, ALDH6A1, FXR2, SENP2, FICD, CREB3L2, SMAD4, SH2B3, MDH1, PKIG, ZNF134, NAGK, SYMPK, PSG2, BMX, CLDND1, PSMC1,
TTI2, STOM, PALLD, ERCC8, KCNMB4, PCDHB6, UBE2L6, BEX3, NREP, PAX7, GPX5, DYRK4, LGI2, CDS2, SLC6A7, TMEM43, WDR41, MMP14, P4HA1, RPAP1, GPER1, GDAP2, MIEF1, CD180, SLC38A2,
WDR45, COPE, MYBPH, BNIP3, CNTNAP1, WDR7, DAAM2, USB1, RNF14, CD1B, CD83, IVL, DCAF8, VPS33A, PDLIM2, AREL1, PCOLCE, OS9, CRYZL1, MPP2, PDLIM7, TMEM214, SSH1, XPNPEP2, MAPKBP1,
ZNF211, SRRD, LRRC23, CLEC1A, TAF6, AKR1B1, CDK14, RFX5, SGSH, KCTD2, MT1G, MT2A, KRT83, PPP2R2A, DCTN1, DELEC1, PCM1, SLC25A11, UBXN6, KDM5C, PLA2G2D, SLC20A1, PLEKHF1, RDH16, TGFB1,
CDC42SE1, CNNM2, MYO9A, PJA2, NHLH1, MAPKAP1, IRF9, LMO3, HTRA2, PRKACA, ZNF507, CRTAP, TMC7, LSS, RDH8, C19orf53, CKAP4, SLC22A5, MOSPD2, CBLN1, HECTD3, LOC100131532, GDF3, LRRFIP2, CHD3,
SLC1A4, GORASP1, MFNG, KCNA2, CYP2A7, KLF8, FAM32A, MLF2, DNAJB2, UBFD1, RETREG3, GUCY2C, CD101, PLSCR3, SPATA6L, MAGED2, UQCRC1, TEX264, TNR, ACTR10, INTS9, DVL2, OAT, SCN5A, FOXK2,
DNAJB1, ZCCHC24, C2orf42, PGLS, TCTN3, KEL, BATF3, COPA, KCNN4, ZC2HC1A, MTMR8, LIPA, LSAMP, SLC5A7, TAP1, TRAFD1, ELMO1, PLPBP, ADAM30, ELL, RELB, LTB4R2, HSF2BP, RCVRN, GUCY1A1,
RBM5, SCAMP2, KCTD17, MYOM2, PF4, NTNG1, KAT7, HGS, DDB2, RENBP, VPS8, OR3A3, HEBP1, SCYL2, HAX1, H3C10, ADORA3, WDR48, IQSEC1, BTG3, HCFC1R1, CPB1, ACTA1, LIM2, CYLD,
SEL1L, TTLL3, CLN3, LTA, PADI3, OLFML3, CUEDC2, AGRP, ADA, ACTG1, EXOC7, CCPG1, TMEM50B, TUBA1A, RBMS3, FBLN5, ASIC4, HHLA1, TTC19, MKRN2, RDX, TNKS, UROS, CDK16, HOMER3,
SMG7, SPHK1, SLC25A38, ORAI3, SOD1, ATOX1, PIGR, MAPK8, YWHAH-AS1, SLC6A4, SLC47A1, DUSP3, LOC100507424, ZNF778, BRF2, ZNF174, CAMK1G, EXOC5, RBM15B, ZNF512B, ZNF280A, PRKN, POLRMT, NGLY1, IGKV3-20,
JUND, GRID2, PRKACB, ACOT9, THRB, ARHGEF6, PGBD5, GADD45B, AQP8, POLB, COL9A1, ZNF536, BABAM1, ARIH2, VIPAS39, PMP22, EMID1, PGAP4, CD1A, DCTN3, GPR32, SSTR1, SGCE, MTMR11, GMPR,
MARCHF5, EPB42, TRMT2A, GET3, PRRX2, APOL6, SLC9A1, PGM1, ATP6V1G1, HLA-C, CNTN2, USP11, TADA3, TBC1D9B, AMBP, TMEM109, C10orf95, SH2D3C, KANK2, PFKFB4, TBX21, APOD, SLC14A2, SCUBE2, SCD5,
FKBP14, KDM3A, ADGRG3, TCEAL4, B4GALT2, FOXJ2, PSORS1C2, ZBTB22, NPC1, ID3, SH3GL1, LAMC1, PUDP, PTOV1, DDA1, LANCL1, PRKAR1A, MT1HL1, DCAF11, KCNK7, FOXB1, CAP2, POLDIP3, VPS45, PHF11,
ZNF274, NUAK1, CAMK2B, RPL38, ZNF282, APLNR, PYHIN1, TRH, UQCR11, FAM163A, RASAL1, ATAT1, FOLR3, APBB1, DENND5A, GFRA2, SULT1B1, LUZP4, SNX17, ENO2, ZNF358, NECAP2, CHST4, DUSP1, NEUROG3,
PRCP, EDA2R, TPST1, RTCB, NXF2, TAFAZZIN, RTRAF, H2BC12L, PRODH2, CLPS, SLIT1, PPP1R3C, SEMA6C, KIR2DS5, CDC42BPB, INHA, SETD5, RPL3L, PNRC1, SPP2, PTTG1IP, KLRK1, LHB, RUSF1, SLC26A2,
RIPOR1, ZDHHC7, FERMT2, ATOSB, FKBP8, INA, GSDME, SUPT3H, PSTPIP1, NEK11, CNOT7, NR3C1, TARP, IFITM3, EIF4H, PTPN7, MDFIC, HIP1, ZNF384, IKBKB, KCTD20, MYOC, ENTREP3, HPX, IP6K2,
ASB7, CBX4, ZNF133, GIMAP5, LHPP, KAT6A, SNAPC1, HPF1, ZKSCAN8, ACBD4, AKAP8L, TNFRSF10B, ACRV1, SLC22A2, OR52A1, MAD1L1, FNTA, SLC9A3, ZFYVE9, PRPH2, RALGDS, CACNB4, SNHG32, WDR13, SSBP2,
KDM4B, ZNF580, QDPR, RPRM, KRT3, GPS2, RPL32, SEMA4A, DEGS1, SCAMP3, SEC23A, GRHPR, GPRIN2, NBPF10, CAPN7, ARHGEF10, ZNF410, PSG4, PCYOX1L, VAT1, BOLA1, SOAT1, TRIP6, FZD9, PRY,
FAM171A1, ZNF335, LINC00652, PITPNM1, HIVEP3, SH3BGR, VWF, GDPD2, GAA, BCL2L13, CHD8, CIC, DNAJB5, IFT38, ATP6V1E1, FAM153A, NDUFAF3, CHRD, HABP4, MYO3A, DHX30, APBB2, WASHC3, ZCWPW1, NUCB2,
WDR6, HABP2, STC2, FAM114A1, VPS41, TRIM27, NEDD8, DHX38, PYCR3, JARID2, HOXC11, GFRA3, FSTL1, CKMT2, TYR, ROBO1, KIAA0513, GREB1L, LRRTM2, OBSL1, PARM1, STRA6, DNAH17, HIF3A, PPM1A,
PEG10, COMMD3, MLLT10, PSMB5, HSPB6, LOC441601

Gene list: HT29
